GPR173
Homo sapiens, miEAA, NPInter mature

microRNAs (13):
hsa-miR-4288, hsa-miR-942-5p, hsa-miR-3187-3p, hsa-miR-346, hsa-miR-581, hsa-miR-596, hsa-miR-1296-5p, hsa-miR-632, hsa-miR-24-2-5p, hsa-miR-296-3p, hsa-miR-24-1-5p, hsa-miR-744-3p, hsa-miR-214-3p
